Organism: Candida albicans SC5314
Source: Gene Ontology annotations
Aspect: biological process
Evidence codes: IEA electronic annotation

Genes annotated directly (2):
- CDC28 (cyclin-dependent serine/threonine-protein kinase): acts upstream of or within, IEA
- CDC14 (phosphoprotein phosphatase): acts upstream of or within, IEA

GO term: positive regulation of exit from mitosis
Any process that activates or increases the rate of progression from anaphase/telophase (high mitotic CDK activity) to G1 (low mitotic CDK activity).
Identifier: GO:0031536
Synonyms: up regulation of exit from mitosis; up-regulation of exit from mitosis; upregulation of exit from mitosis
Parent terms: is a regulation of exit from mitosis; is a positive regulation of mitotic cell cycle phase transition
Regulates: positively regulates exit from mitosis
